GO term: TFIIF-class transcription factor complex binding
Species: Bos taurus
Database: Gene Ontology annotations
Description: Binding to a general RNA polymerase II transcription factor belonging to the TFIIF complex, one of the factors involved in formation of the preinitiation complex (PIC) by RNA polymerase II.
Identifier: GO:0001096
Synonyms: TFIIF-class transcription factor binding
Parent terms: is a RNA polymerase II general transcription initiation factor binding
Aspect: molecular function
Evidence codes: IBA biological aspect of ancestor; IEA electronic annotation

Genes annotated directly (2):
- CTDP1 (CTD phosphatase subunit 1): enables, IEA
- GTF2F1 (general transcription factor IIF subunit 1): enables, IBA
